Organism: Homo sapiens
Source: miEAA, NPInter mature

microRNAs (5):
hsa-miR-1287-5p, hsa-miR-135a-5p, hsa-miR-135b-3p, hsa-miR-25-3p, hsa-miR-494-3p

microRNA set: SNTB2
